Gene set: BICR31
Species: Homo sapiens
Database: Harmonizome dataset COSMIC Cell Line Gene CNV Profiles
Description: cell line derived from upper_aerodigestive_tract (Cancer Cell Line Encyclopedia)
Set type: cell line
Association: gene-cell line associations by copy number variation of gene across cell lines
Measurement: copy number variation by microarray

Low copy number (8):
LOC728323, PIEZO2, SPIN4, SNORD27, CNTNAP3B, CFHR3, CFHR1, FFAR3
